Compounds and their targets, Probes & Drugs
Organism: Homo sapiens
Each line gives the genes, then the name.

BMX (covalent; biochemical pActivity 6.03; cellular pActivity 5.56) -> PD136951
BMX (covalent; biochemical pActivity 6.09; cellular pActivity 6.07) -> PD136958
BMX (covalent; biochemical pActivity 6.23; cellular pActivity 5.52) -> PD136982
BMX (covalent; biochemical pActivity 6.27; cellular pActivity 7.01) -> PD136970
BMX (covalent; biochemical pActivity 6.2; cellular pActivity 6.62) -> PD136988
BMX (covalent; biochemical pActivity 6.32; cellular pActivity 5.56) -> PD136985
BMX (covalent; biochemical pActivity 6.42; cellular pActivity 6.64) -> PD136994
BMX (covalent; biochemical pActivity 6.55; cellular pActivity 6.81) -> PD136976
BMX (covalent; biochemical pActivity 6.65; cellular pActivity 6.92) -> PD136950
BMX (covalent; biochemical pActivity 6.88; cellular pActivity 7.36) -> PD136980
BMX (covalent; biochemical pActivity 6.92; cellular pActivity 7.51) -> PD136962
BMX (covalent; biochemical pActivity 7.07; cellular pActivity 8.1) -> PD136961
BMX (covalent; biochemical pActivity 7.48; cellular pActivity 6.89) -> PD136956
BMX (covalent; biochemical pActivity 8.1; cellular pActivity 7.04) -> PD136955
BMX (covalent; cellular pActivity 5.23) -> PD136960
BMX (covalent; cellular pActivity 5.28) -> PD136966
BMX (covalent; cellular pActivity 6.0) -> PD136963
BMX (inhibitor; covalent) -> PD194703
BMY1 (inhibitor; covalent); SPOII (inhibitor; covalent) -> PD193680
BOTA (biochemical pActivity 4.18) -> PD194369
BOTA (biochemical pActivity 4.5) -> SKYRIN
BOTA (biochemical pActivity 4.82) -> PD004981
BOTA (biochemical pActivity 5.25) -> PD243593
BOTA (biochemical pActivity 5.31) -> PD200187
BOTA (biochemical pActivity 5.34) -> PD229797
BOTA (biochemical pActivity 5.35) -> BoNT-IN-2
BOTA (biochemical pActivity 5.36) -> PD226253
BOTA (biochemical pActivity 5.38) -> PD227643
BOTA (biochemical pActivity 5.41); METAP2 (cellular pActivity 5.69) -> PD216871
BOTA (biochemical pActivity 5.44) -> PD231564
BOTA (biochemical pActivity 5.46) -> PD229138
BOTA (biochemical pActivity 5.48) -> ML311 Analog
BOTA (biochemical pActivity 5.48) -> PD243668
BOTA (biochemical pActivity 5.52) -> PD227842
BOTA (biochemical pActivity 5.54) -> PD231499
BOTA (biochemical pActivity 5.55) -> PD196484
BOTA (biochemical pActivity 5.62) -> CHEMBL1688560
BOTA (biochemical pActivity 5.68) -> WAY-324315
BOTA (biochemical pActivity 5.72) -> PD228516
BOTA (biochemical pActivity 5.72) -> PD234052
